Organism: Homo sapiens
Source: Harmonizome dataset HPO Gene-Disease Associations
Set type: phenotype
Association: gene-phenotype associations by mapping disease genes to disease phenotypes
Measurement: association by data aggregation

Genes (22):
SHOC2, LMNA, KAT6B, PCNT, UBR1, SMARCA2, CDH3, TP63, SPINK5, ARID1A, FIG4, NECTIN4, KRT17, NOP10, DSC3, WNT10A, AXIN2, B3GALT6, SMARCA4, RNU4ATAC, LPAR6, B4GALT7

Set: sparse scalp hair
Decreased number of head hairs per unit area. (Human Phenotype Ontology, HP_0002209)
Link: http://compbio.charite.de/hpoweb/showterm?id=HP:0002209
